PMC5737940 F2
Homo sapiens, Enrichr library PFOCR Pathways 2023

Study: PMC5737940
Set type: genes read from a pathway figure of a published paper
Resource: https://pfocr.wikipathways.org/

Genes (10):
- GSK3B (glycogen synthase kinase 3 beta)
- LRP5 (LDL receptor related protein 5)
- GLI2 (GLI family zinc finger 2)
- APC (APC regulator of Wnt signaling pathway)
- SMO (smoothened, frizzled class receptor)
- RUNX2 (RUNX family transcription factor 2)
- NELL1 (neural EGFL like 1)
- LRP6 (LDL receptor related protein 6)
- GLI3 (GLI family zinc finger 3)
- GLI1 (GLI family zinc finger 1)
